PC(14:0/18:3(9Z,12Z,15Z))
Homo sapiens, Harmonizome dataset HMDB Metabolites of Enzymes

Link: http://www.hmdb.ca/metabolites/HMDB07876
Set type: metabolite
Association: protein-metabolite associations by manual literature curation
Measurement: association by literature curation

Genes (77):
- ABCB4 (ATP binding cassette subfamily B member 4)
- APOA5 (apolipoprotein A5)
- ARFGAP1 (ARF GTPase activating protein 1)
- ATP10A (ATPase phospholipid transporting 10A (putative))
- ATP10B (ATPase phospholipid transporting 10B (putative))
- ATP10D (ATPase phospholipid transporting 10D (putative))
- ATP11A (ATPase phospholipid transporting 11A)
- ATP11B (ATPase phospholipid transporting 11B (putative))
- ATP11C (ATPase phospholipid transporting 11C (ATP11C blood group))
- ATP8A1 (ATPase phospholipid transporting 8A1)
- ATP8A2 (ATPase phospholipid transporting 8A2)
- ATP8B1 (ATPase phospholipid transporting 8B1)
- ATP8B2 (ATPase phospholipid transporting 8B2)
- ATP8B3 (ATPase phospholipid transporting 8B3)
- ATP8B4 (ATPase phospholipid transporting 8B4 (putative))
- ATP9A (ATPase phospholipid transporting 9A)
- BDH1 (3-hydroxybutyrate dehydrogenase 1)
- CEPT1 (choline/ethanolamine phosphotransferase 1)
- CHKA (choline kinase alpha)
- CHPT1 (choline phosphotransferase 1)
- CLC (Charcot-Leyden crystal galectin)
- LCAT (lecithin-cholesterol acyltransferase)
- LPCAT1 (lysophosphatidylcholine acyltransferase 1)
- LPCAT2 (lysophosphatidylcholine acyltransferase 2)
- LPCAT3 (lysophosphatidylcholine acyltransferase 3)
- LRAT (lecithin retinol acyltransferase)
- LYPLA1 (lysophospholipase 1)
- LYPLA2 (lysophospholipase 2)
- MOGAT2 (monoacylglycerol O-acyltransferase 2)
- PCTP (phosphatidylcholine transfer protein)
- PCYT1A (phosphate cytidylyltransferase 1A, choline)
- PCYT1B (phosphate cytidylyltransferase 1B, choline)
- PEBP1 (phosphatidylethanolamine binding protein 1)
- PEBP4 (phosphatidylethanolamine binding protein 4)
- PEMT (phosphatidylethanolamine N-methyltransferase)
- PITPNA (phosphatidylinositol transfer protein alpha)
- PITPNB (phosphatidylinositol transfer protein beta)
- PITPNM1 (phosphatidylinositol transfer protein membrane associated 1)
- PITPNM2 (phosphatidylinositol transfer protein membrane associated 2)
- PITPNM3 (PITPNM family member 3)
- PLA2G10 (phospholipase A2 group X)
- PLA2G12A (phospholipase A2 group XIIA)
- PLA2G12B (phospholipase A2 group XIIB)
- PLA2G15 (phospholipase A2 group XV)
- PLA2G1B (phospholipase A2 group IB)
- PLA2G2A (phospholipase A2 group IIA)
- PLA2G2C (phospholipase A2 group IIC)
- PLA2G2D (phospholipase A2 group IID)
- PLA2G2E (phospholipase A2 group IIE)
- PLA2G2F (phospholipase A2 group IIF)
- PLA2G3 (phospholipase A2 group III)
- PLA2G4A (phospholipase A2 group IVA)
- PLA2G4B (phospholipase A2 group IVB)
- PLA2G4C (phospholipase A2 group IVC)
- PLA2G4D (phospholipase A2 group IVD)
- PLA2G4E (phospholipase A2 group IVE)
- PLA2G4F (phospholipase A2 group IVF)
- PLA2G5 (phospholipase A2 group V)
- PLA2G6 (phospholipase A2 group VI)
- PLB1 (phospholipase B1)
- PLCD3 (phospholipase C delta 3)
- PLD1 (phospholipase D1)
- PLD2 (phospholipase D2)
- PLD3 (phospholipase D family member 3)
- PLD4 (phospholipase D family member 4)
- PLD6 (phospholipase D family member 6)
- PLSCR1 (phospholipid scramblase 1)
- PLSCR2 (phospholipid scramblase 2)
- PLSCR3 (phospholipid scramblase 3)
- PLSCR4 (phospholipid scramblase 4)
- PLSCR5 (phospholipid scramblase family member 5)
- PLTP (phospholipid transfer protein)
- PNPLA6 (patatin like domain 6, lysophospholipase)
- PTDSS1 (phosphatidylserine synthase 1)
- SCGB1A1 (secretoglobin family 1A member 1)
- SGMS1 (sphingomyelin synthase 1)
- SGMS2 (sphingomyelin synthase 2)
